GOMF_C_X_C_CHEMOKINE_RECEPTOR_ACTIVITY
Mus musculus, MSigDB 2026.2.Mm, GO molecular function

C-X-C chemokine receptor activity

Exact source: GO:0016494

Members (9):
- Cxcr6 (C-X-C motif chemokine receptor 6)
- Gpr35 (G protein-coupled receptor 35)
- Cxcr5 (C-X-C motif chemokine receptor 5)
- Cxcr4 (C-X-C motif chemokine receptor 4)
- Cxcr3 (C-X-C motif chemokine receptor 3)
- Cxcr2 (C-X-C motif chemokine receptor 2)
- Ackr3 (atypical chemokine receptor 3)
- Gpr25 (G protein-coupled receptor 25)
- Cxcr1 (C-X-C motif chemokine receptor 1)
